microRNA set: mesenchyme migration (GO:0090131)
Species: Rattus norvegicus
Database: miEAA, GO Annotations indirect mature

microRNAs (1):
rno-miR-378a-5p
